persistent fetal circulation syndrome
Rattus norvegicus, Rat Genome Database disease ontology annotations

A syndrome of persistent PULMONARY HYPERTENSION in the newborn infant (INFANT, NEWBORN) without demonstrable HEART DISEASES. This neonatal condition can be caused by severe pulmonary vasoconstriction (reactive type), hypertrophy of pulmonary arterial muscle (hypertrophic type), or abnormally developed pulmonary arterioles (hypoplastic type). The newborn patient exhibits CYANOSIS and ACIDOSIS due to the persistence of fetal circulatory pattern of right-to-left shunting of blood through a patent ductus arteriosus (DUCTUS ARTERIOSUS, PATENT) and at times a patent foramen ovale (FORAMEN OVALE, PATENT).

Identifier: DOID:13042
Synonyms: ACD MPV; ACDMPV; alveolar capillary dysplasia; alveolar capillary dysplasia with misalignment of pulmonary veins; Alveolar Capillary Dysplasia With Misalignment Of Pulmonary Veins And Other Congenital Anomalies; ALVEOLAR CAPILLARY DYSPLASIA WITH PULMONARY VENOUS MISALIGNMENT
Parent terms: is a syndrome; is a pulmonary hypertension; is a Infant, Newborn, Diseases
Evidence codes: ISO sequence orthology; ISS sequence or structural similarity

Genes annotated directly (6):
- Itgam (integrin subunit alpha M): ISO PMID:32054482
- Pten (phosphatase and tensin homolog): ISS from MouseDO
- Cps1 (carbamoyl-phosphate synthase 1): ISO from CTD PMID:11407344; ISO PMID:11407344
- Stra6 (signaling receptor and transporter of retinol STRA6): ISO from CTD PMID:17273977
- Foxf1 (forkhead box F1): ISO from CTD; ISO from OMIM; ISO from ClinVar PMID:15520767; 1 more
- Nos3 (nitric oxide synthase 3): ISS from MouseDO
